Medication aspirin 20003 1140868226
Homo sapiens, Enrichr library UK Biobank GWAS v1

Set type: genes mapped to variants associated with a trait
Resource: https://www.ukbiobank.ac.uk/tag/gwas/

Genes (11):
PSRC1 TRIB1 LDLR DCUN1D4 APOE LPA CELSR2 ABCG8 FES FHDC1 CDKN2B
